Organism: Rattus norvegicus
Source: Gene Ontology annotations
Aspect: biological process
Evidence codes: IEA electronic annotation; ISO sequence orthology; ISS sequence or structural similarity

Genes annotated directly (4):
- Bok (BCL2 family apoptosis regulator BOK): involved in, ISS; IEA; ISO
- Ptpn2 (protein tyrosine phosphatase, non-receptor type 2): involved in, ISO
- Agr2 (anterior gradient 2, protein disulphide isomerase family member): involved in, IEA; ISO
- Tmem33 (transmembrane protein 33): involved in, ISS; IEA; ISO

GO term: positive regulation of PERK-mediated unfolded protein response
Any process that activates or increases the frequency, rate or extent of the PERK-mediated unfolded protein response.
Identifier: GO:1903899
Synonyms: positive regulation of endoplasmic reticulum unfolded protein response; PERK signaling; positive regulation of PERK branch of UPR; positive regulation of PKR-like ER kinase signal transduction; positive regulation of UPR signaling by PERK stress sensor; up regulation of endoplasmic reticulum unfolded protein response; PERK signaling; up regulation of PERK branch of UPR
Parent terms: is a positive regulation of endoplasmic reticulum unfolded protein response; is a regulation of PERK-mediated unfolded protein response
Regulates: positively regulates PERK-mediated unfolded protein response
